manganese ion homeostasis
Homo sapiens, Gene Ontology annotations

Any process involved in the maintenance of an internal steady state of manganese ions within an organism or cell.

Identifier: GO:0055071
Parent terms: is a monoatomic cation homeostasis; is a inorganic ion homeostasis
Child terms with annotated genes: intracellular manganese ion homeostasis (5)
Aspect: biological process
Evidence codes: IEA electronic annotation; ISS sequence or structural similarity

Genes annotated directly (2):
- SLC39A14 (solute carrier family 39 member 14): involved in, ISS; IEA
- SLC30A10 (solute carrier family 30 member 10): involved in, IEA

Further genes annotated to more specific terms (4):
SLC11A2, SLC39A8, SLC11A1, ATP2C1
